# 5-Aminosalicylic acid

Organism: Homo sapiens
Source: DSigDB
Evidence: approved drug, PubChem bioassay activity

Targets (19):
- ALOX5 (arachidonate 5-lipoxygenase)
- BCL2L1 (BCL2 like 1)
- CASP1 (caspase 1): Potency 6.3096 uM; Potency 12.5893 uM
- CYP2C19 (cytochrome P450 family 2 subfamily C member 19): Potency 5.0119 uM
- CYP3A4 (cytochrome P450 family 3 subfamily A member 4): Potency 39.8107 uM
- ESR1 (estrogen receptor 1): Potency 68.5896 uM
- GAPDH (glyceraldehyde-3-phosphate dehydrogenase)
- GLS (glutaminase): Potency 15.8489 uM
- GSTO1 (glutathione S-transferase omega 1)
- HPGD (15-hydroxyprostaglandin dehydrogenase): Potency 11.2202 uM
- ITGA4 (integrin subunit alpha 4)
- MCL1 (MCL1 apoptosis regulator, BCL2 family member)
- PADI4 (peptidyl arginine deiminase 4)
- PLA2G7 (phospholipase A2 group VII)
- POLK (DNA polymerase kappa): Potency 1.0621 uM; Potency 5.9728 uM
- PTGS1 (prostaglandin-endoperoxide synthase 1)
- PTGS2 (prostaglandin-endoperoxide synthase 2)
- USP1 (ubiquitin specific peptidase 1): Potency 11.2202 uM; Potency 39.8107 uM
- VDR (vitamin D receptor): Potency 44.6684 uM
